positive regulation of gene expression, epigenetic
Homo sapiens, Gene Ontology annotations

An epigenetic process that increases gene expression at specific genomic regions through chromatin remodeling either by modifying higher order chromatin fiber structure, nucleosomal histones, or the cytosine DNA demethylation.

Identifier: GO:0141137
Synonyms: activation of gene expression, epigenetic; up regulation of gene expression, epigenetic; up-regulation of gene expression, epigenetic; upregulation of gene expression, epigenetic
Parent terms: is a positive regulation of gene expression; is a epigenetic regulation of gene expression
Child terms with annotated genes: transcription initiation-coupled chromatin remodeling (56); chromosomal 5-methylcytosine DNA demethylation, oxidation pathway (1)
Aspect: biological process
Evidence codes: IDA direct assay; IEA electronic annotation; IGI genetic interaction; ISS sequence or structural similarity

Genes annotated directly (3):
- ALKBH1 (alkB homolog 1, histone H2A dioxygenase): involved in, IDA PMID:30017583; IDA PMID:30392959; IEA
- ALKBH4 (alkB homolog 4, lysine demethylase): involved in, ISS; IEA
- APP (amyloid beta precursor protein): involved in, IGI with APP, APP (has input MME) PMID:19057576

Further genes annotated to more specific terms (57):
AICDA, VPS72, BRD7, TDG, GLYR1, EP400P1, ARID5B, SMARCA4, USP21, SMARCB1, MEN1, ATF2, APEX1, PADI2, ARID1A, KMT2A, PRMT3, ASH2L, APOBEC3A, EGR1, SPI1, ZNHIT1, APOBEC3F, MACROH2A1, KAT2B,
ATAD2, CTCFL, NOC2L, ATAD2B, SMARCD1, PHF2, SIRT7, SGF29, WBP2, APOBEC3C, WDR5, SPHK2, MYOCD, APOBEC2, KDM5A, KDM1B, ARID1B, TRMT112, OGG1, HEMK2, TET1, TP53, TET2, KAT8, EP300,
TET3, KAT7, RBBP5, FAM47E, DPY30, RBM14, APOBEC1
